TG(22:6(4Z,7Z,10Z,13Z,16Z,19Z)/22:5(7Z,10Z,13Z,16Z,19Z)/o-18:0)
Homo sapiens, Harmonizome dataset HMDB Metabolites of Enzymes

Link: http://www.hmdb.ca/metabolites/HMDB55948
Set type: metabolite
Association: protein-metabolite associations by manual literature curation
Measurement: association by literature curation

Genes (34):
- APOA5 (apolipoprotein A5)
- APOE (apolipoprotein E)
- LIPG (lipase G, endothelial type)
- APOA4 (apolipoprotein A4)
- MOGAT1 (monoacylglycerol O-acyltransferase 1)
- MOGAT3 (monoacylglycerol O-acyltransferase 3)
- SLC27A1 (solute carrier family 27 member 1)
- CPT1A (carnitine palmitoyltransferase 1A)
- APOB (apolipoprotein B)
- APOC3 (apolipoprotein C3)
- MGLL (monoglyceride lipase)
- CPT2 (carnitine palmitoyltransferase 2)
- MOGAT2 (monoacylglycerol O-acyltransferase 2)
- LIPE (lipase E, hormone sensitive type)
- PNPLA4 (patatin like domain 4, phospholipase and triacylglycerol lipase)
- CETP (cholesteryl ester transfer protein)
- DGAT1 (diacylglycerol O-acyltransferase 1)
- PNLIPRP1 (pancreatic lipase related protein 1)
- LIPC (lipase C, hepatic type)
- CD36 (CD36 molecule (CD36 blood group))
- CPT1B (carnitine palmitoyltransferase 1B)
- DGAT2 (diacylglycerol O-acyltransferase 2)
- P4HB (prolyl 4-hydroxylase subunit beta)
- MTTP (microsomal triglyceride transfer protein)
- CES1 (carboxylesterase 1)
- PLB1 (phospholipase B1)
- CEL (carboxyl ester lipase)
- PNPLA3 (patatin like domain 3, 1-acylglycerol-3-phosphate O-acyltransferase)
- APOA1 (apolipoprotein A1)
- LIPF (lipase F, gastric type)
- LPL (lipoprotein lipase)
- LIPA (lipase A, lysosomal acid type)
- PNLIP (pancreatic lipase)
- PNLIPRP2 (pancreatic lipase related protein 2 (gene/pseudogene))
